Central Nervous System Demyelination
Homo sapiens, Harmonizome dataset DisGeNET Gene-Disease Associations

Link: https://www.disgenet.org/browser/0/1/0/C0338474
Set type: disease
Association: gene-disease associations curated from genetic association studies
Measurement: genetic association by data aggregation from genome-wide association and other genetic association studies

Genes (52):
PDYN MOG DLX3 CBS DARS2 CSF1R PTPN6 MAT1A EIF2B2 CHI3L1 LOC102724560 PEX19 ALDH3A2 FAS GJC2 COX15 SURF1 SDHA FAT1 EIF2B3 MLC1 ACOX1 TDO2 MTTP HLA-DRB1
CNTN2 CSF2 MAG TNF BCS1L SUMF1 EIF2B1 ASPA EIF2B4 LAMC2 EXOSC8 NR0B2 GJB1 EIF2B5 TRPV4 PSAP EXOSC3 IL2 GALC RBM7 LRPPRC OLIG2 NEFL HLA-DQB1 COX10
PDCD1 FN1
